microRNA set: guanyl-nucleotide exchange factor complex (GO:0032045)
Species: Homo sapiens
Database: miEAA, GO Annotations indirect mature

microRNAs (174):
hsa-miR-3135b, hsa-miR-574-5p, hsa-miR-6801-3p, hsa-miR-5193, hsa-miR-3606-5p, hsa-miR-6766-5p, hsa-miR-6849-3p, hsa-miR-21-3p, hsa-miR-6720-5p, hsa-miR-140-5p, hsa-miR-6073, hsa-miR-573, hsa-miR-644a, hsa-miR-600, hsa-miR-6778-5p, hsa-miR-527, hsa-miR-6736-3p, hsa-miR-4300, hsa-miR-181c-5p, hsa-miR-4684-3p, hsa-miR-920, hsa-miR-4433a-5p, hsa-miR-4491, hsa-miR-588, hsa-miR-6867-5p,
hsa-miR-562, hsa-miR-181a-5p, hsa-miR-1202, hsa-miR-4267, hsa-miR-6508-3p, hsa-miR-4458, hsa-miR-183-5p, hsa-miR-27b-3p, hsa-miR-4662a-5p, hsa-miR-1233-5p, hsa-miR-4464, hsa-miR-98-5p, hsa-miR-4707-5p, hsa-miR-196a-5p, hsa-miR-124-3p, hsa-miR-6878-3p, hsa-miR-7515, hsa-miR-6810-3p, hsa-let-7i-5p, hsa-miR-16-5p, hsa-miR-5683, hsa-miR-3185, hsa-miR-30a-3p, hsa-miR-3130-5p, hsa-miR-3187-3p,
hsa-miR-193b-5p, hsa-miR-3194-5p, hsa-miR-4482-5p, hsa-miR-196b-5p, hsa-miR-5787, hsa-miR-6745, hsa-miR-6752-3p, hsa-let-7d-5p, hsa-miR-2682-3p, hsa-miR-8081, hsa-miR-1973, hsa-miR-581, hsa-miR-4781-3p, hsa-miR-4500, hsa-miR-6781-3p, hsa-miR-30e-3p, hsa-miR-5189-3p, hsa-miR-4436b-5p, hsa-miR-6726-5p, hsa-miR-6836-3p, hsa-miR-3616-5p, hsa-miR-4795-5p, hsa-miR-142-3p, hsa-miR-615-3p, hsa-miR-181b-5p,
hsa-miR-504-3p, hsa-miR-1253, hsa-miR-130b-3p, hsa-miR-6512-3p, hsa-let-7g-5p, hsa-miR-6872-3p, hsa-miR-30d-3p, hsa-miR-6791-3p, hsa-miR-299-3p, hsa-miR-27a-3p, hsa-miR-6793-5p, hsa-miR-3179, hsa-miR-5695, hsa-miR-155-5p, hsa-miR-6890-5p, hsa-let-7b-5p, hsa-miR-4748, hsa-miR-4757-5p, hsa-miR-122b-3p, hsa-miR-197-3p, hsa-miR-125a-3p, hsa-miR-6748-5p, hsa-miR-6855-5p, hsa-miR-6759-5p, hsa-miR-6848-3p,
hsa-miR-4435, hsa-let-7e-5p, hsa-miR-4505, hsa-miR-122-5p, hsa-miR-4433b-5p, hsa-miR-4483, hsa-miR-584-3p, hsa-miR-4716-5p, hsa-miR-181d-5p, hsa-miR-4640-5p, hsa-let-7f-5p, hsa-miR-656-5p, hsa-miR-4432, hsa-miR-3663-5p, hsa-miR-4455, hsa-miR-6747-3p, hsa-miR-93-5p, hsa-miR-4487, hsa-miR-329-5p, hsa-miR-491-3p, hsa-miR-663b, hsa-miR-6864-5p, hsa-miR-3119, hsa-miR-548aw, hsa-miR-550b-2-5p,
hsa-miR-5591-5p, hsa-miR-515-5p, hsa-miR-1226-3p, hsa-miR-4657, hsa-miR-5587-3p, hsa-miR-31-5p, hsa-miR-3170, hsa-miR-519d-5p, hsa-miR-149-5p, hsa-miR-4755-3p, hsa-miR-3692-3p, hsa-miR-626, hsa-miR-6829-3p, hsa-miR-4735-5p, hsa-miR-548s, hsa-miR-6131, hsa-miR-4480, hsa-miR-4277, hsa-miR-6793-3p, hsa-miR-518a-5p, hsa-miR-6509-3p, hsa-miR-4701-5p, hsa-miR-19b-3p, hsa-miR-6876-3p, hsa-miR-6843-3p,
hsa-miR-320a-3p, hsa-miR-660-3p, hsa-miR-6827-5p, hsa-miR-363-5p, hsa-miR-181a-2-3p, hsa-miR-519e-5p, hsa-miR-1323, hsa-miR-6814-5p, hsa-miR-7108-5p, hsa-miR-1293, hsa-miR-3972, hsa-miR-6756-5p, hsa-let-7a-5p, hsa-miR-296-3p, hsa-miR-6744-3p, hsa-miR-6763-3p, hsa-miR-4726-5p, hsa-miR-3665, hsa-miR-6870-3p, hsa-miR-6778-3p, hsa-miR-548o-3p, hsa-miR-128-3p, hsa-let-7c-5p, hsa-miR-6090
